Organism: Xenopus tropicalis
Source: Gene Ontology annotations
Aspect: biological process
Evidence codes: IBA biological aspect of ancestor; IEA electronic annotation; ISS sequence or structural similarity

Genes annotated directly (4):
- chst3 (carbohydrate (chondroitin 6) sulfotransferase 3): acts upstream of or within, IEA | involved in, IBA
- pxylp1 (2-phosphoxylose phosphatase 1): acts upstream of or within, ISS | involved in, IBA
- csgalnact1: acts upstream of or within, IEA | involved in, IBA
- csgalnact2: acts upstream of or within, IEA | involved in, IBA

Genes annotated directly: involved in, IBA (11):
chpf, chsy1, b3gat1, chst7, xylt2, chsy3, chpf2, xylt1, b3gat1l, b3gat3, b3gat2

GO term: chondroitin sulfate proteoglycan biosynthetic process
The chemical reactions and pathways resulting in the formation of chondroitin sulfate proteoglycans, which consist of a core protein linked to a chondroitin sulfate glycosaminoglycan. The chondroitin sulfate chain is composed of the repeating disaccharide unit beta-(1,4)-D-glucuronic acid-beta-(1,3)-N-acetyl-D-galactosamine, the latter of which can be O-sulfated. Chondroitin sulfate chains are covalently linked to serine/threonine residues (O-linked) of the core protein via a tetrasaccharide linker sequence (xylose-galactose-galactose-glucuronate).
Identifier: GO:0050650
Synonyms: chondroitin sulfate proteoglycan anabolism; chondroitin sulfate proteoglycan biosynthesis; chondroitin sulfate proteoglycan formation; chondroitin sulfate proteoglycan synthesis; chondroitin sulphate proteoglycan biosynthesis; chondroitin sulphate proteoglycan biosynthetic process
Parent terms: is a proteoglycan biosynthetic process; is a chondroitin sulfate proteoglycan metabolic process; is a protein O-linked glycosylation via xylose
